Organism: Homo sapiens
Source: DGIdb

Targets (7):
- CHRM1 (cholinergic receptor muscarinic 1): agonist; GuideToPharmacology
- CHRM3 (cholinergic receptor muscarinic 3): agonist; GuideToPharmacology
- CYP2C19 (cytochrome P450 family 2 subfamily C member 19): DTC
- CYP2C9 (cytochrome P450 family 2 subfamily C member 9): DTC
- CYP2D6 (cytochrome P450 family 2 subfamily D member 6 (gene/pseudogene)): DTC
- CHRM2 (cholinergic receptor muscarinic 2): agonist; GuideToPharmacology
- CHRM4 (cholinergic receptor muscarinic 4): agonist; GuideToPharmacology

Compound: OXOTREMORINE
